Organism: Rattus norvegicus
Source: miEAA, miRBase Family precursor

microRNAs (3):
- rno-mir-193b
- rno-mir-193a
- rno-mir-3549

microRNA set: mir-193
